# L-serine:pyruvate transaminase activity

Organism: Xenopus laevis
Source: Gene Ontology annotations
Aspect: molecular function
Evidence codes: IEA electronic annotation

Catalysis of the reaction: L-serine + pyruvate = 3-hydroxypyruvate + L-alanine.

Genes annotated directly (2):
- agxt.L (alanine--glyoxylate and serine-- pyruvate aminotransferase L homeolog): enables, IEA
- agxt.S (alanine--glyoxylate and serine-- pyruvate aminotransferase S homeolog): enables, IEA

Identifier: GO:0004760
Synonyms: L-serine-pyruvate transaminase activity; serine-pyruvate aminotransferase activity
Parent terms: is a L-alanine:oxo-acid transaminase activity
